Relations of Homo sapiens INTS6L in curated interaction databases, through Pathway Commons

INTS6L interacts with CCNF (BioGRID) [PMID 36114006]; CEP63 (IntAct/BioGRID) [PMID 17043677, 31413325]; EP300 (BioGRID) [PMID 10464260]; H2BC21 (BioGRID) [PMID 35271311]; INTS1 (BioGRID) [PMID 20133760]; INTS13 (BioGRID) [PMID 26344197]; INTS3 (BioGRID) [PMID 20133760]; INTS5 (BioGRID) [PMID 20133760, 33961781]; INTS6 (BioGRID) [PMID 20133760]; MAPK14 (IntAct/BioGRID) [PMID 20936779]; MRFAP1L1 (BioGRID) [PMID 33961781]; NABP2 (BioGRID) [PMID 33961781]; POLR2B (BioGRID) [PMID 35271311]; POLR2E (BioGRID) [PMID 35271311]; POLR2F (BioGRID) [PMID 35271311]; POLR2K (BioGRID) [PMID 35271311]; RYBP (IntAct) [PMID 34316702]; S100A2 (BioGRID) [PMID 33961781]; S100A6 (BioGRID) [PMID 33961781]; S100P (BioGRID) [PMID 33961781]; SSRP1 (BioGRID) [PMID 35271311]; SUPT5H (BioGRID) [PMID 35271311].